Organism: Homo sapiens
Source: ChEA3 tissue library, hematopoietic
Content: genes co-expressed with the factor in samples of this tissue

Co-expressed genes (300):
AC005008.3, NDUFA5P2, SNRPCP5, GYG2, RP11-822E23.3, CDRT15, CDRT15L2, CDRT15P1, KRT18P3, KNOP1P1, SLC28A2, ZNF843, FHL5, MAPT, GTF2H1, SLC1A6, TCF23, CCDC8, RNF135, PTTG1P1, AC092066.6, FLT3LG, RSPH10B2, PIGH, RSPH10B,
AC004980.8, ONECUT3, TRPV3, CRIPTO3, SKA1, TRIM52, ZFP14, DNAJC18, CFTR, GIN1, AC073065.3, RP11-546M4.1, HAMP, TTLL9, CPT1C, RPLP0P2, STMND1, YWHAQP5, TMEM130, CHCHD5, PRKN, PTEN, ARHGEF4, CA6, HAP1,
DACT3, DDX19A, GALNT16, ZNF793, KCTD19, RP5-961K14.2, CHRNB4, MYH7B, FEM1A, DENND2A, SSTR2, LRRC8E, MOBP, ANXA13, CFAP74, MIEF2, ZNF677, RPL12P26, MOGAT3, SCIN, DENND2C, PLPP2, KSR2, SLC29A4, SAMD5,
SV2C, HERC2P8, PTK6, SLC51A, USHBP1, LRMDA, SH2D3A, AC110926.4, FER1L4, PDE4C, TYRO3, METTL8, SULT2A1, NPFFR1, EYS, RP11-382D8.5, HERC2P5, MDM4, CLBA1, LYRM7, HMGB1P39, ASGR1, RIMS2, PCDHGB8P, CRB1,
ADAM29, C9orf50, RP11-288E14.2, PHYHD1, SFT2D3, PGBD5, CTD-2192J16.15, TSPAN10, DMC1, ZNF382, AC016712.1, AAMDC, SNRPCP10, RP11-219I21.1, MMP24OS, TPRKB, CA5A, PCDHB1, MTFMT, MTND4P30, BPIFB1, OCIAD2, KCNC4, RNF207, Z97634.3,
SLC52A1, GPR83, CHST6, GGT6, MYCBPAP, EEF1A1P13, RP11-480I12.9, TACC2, PRSS27, RPS3AP26, ELP6, GTF2IRD2, FLJ42102, C3orf70, CEP76, RP11-820K3.3, SLC7A9, FRMPD1, DFFB, MLPH, AC018865.5, GLB1L3, DNAL1, ABCB5, TERB1,
TSLIG3C, RP11-267J23.1, CCR4, RPS3AP5, RP11-270M14.1, CELA2A, GTF2IRD1, GSG1, CCDC27, SPANXD, COL27A1, CFAP221, VSTM2A, CELA3B, TIPE1, CYP2B7P, UQCRHL, PLA2G4C, RP3-511B24.5, CIBAR1P2, CTC-559E9.13, TMC7, CTC-543D15.1, ATP6V0D2, XXBAC-BCX105G6.12,
RP1-223H12.5, DNAI4, BANP, RAB9AP1, RAB9AP3, HSD17B13, CAGE1, C2orf92, P2RX5-TAX1BP3, MAS1, BNIP3P37, DRAXIN, FAM153CP, SYNPO2L, ZNF221, EML1, LINC03042, FITM2, TNNI1, FBXL8, NANOGP3, MOCS3, RP11-52B19.10, PRELP, BNIP3P28,
DAND5, ARID2, ZNF483, BSND, RPL7P23, LGI1, ZNF347, AGMAT, C5AR2, SLC30A2, PIWIL2, PROSER3, ZNF969P, STRC, SPANXB1, BCL2L15, CATSPERG, CNDP1, AC006386.1, AC012005.1, MITD1, FFAR4, CCDC38, CENPK, MRPL39,
TLL2, MYO15A, SCHIP1, EEF1A1P19, SPANXN1, CABYR, EFCAB12, DOCK8-AS1, ITGA1, AC016549.1, RP11-680E19.1, IZUMO2, FGD5P1, RP11-15G8.1, RP11-473P24.2, C19orf67, B3GAT3P1, NIPAL1, RAB42, KCNK3, RP1-296G17.3, FBXO27, SHH, MPPED2, RP11-307A17.2,
RP11-265D20.1, MPLKIP, P2RX6, AC008132.13, TMEM78, ZNF526, AC073657.1, SEC14L6, ZNF157, BHMT2, HRH4, PGA3, LIN7B, WDR93, PIK3C2A, MYL10, NMNAT1, RABL3, PAAF1, PTPN3, HNRNPA1L3, PCDHA5, PIGR, SPANXA1, SPANXA2,
RASGEF1A, AC136289.1, HFE, FFAR2, KIR3DX1, CCDC142, RPL7P9, CA14, KCNA7, TMPRSS11B, SIM2, AC018804.6, ODAPH, MANSC1, MIR9-1HG, ALDH1L1, BMP7, TBXA2R, GPR4, RP11-169L17.3, AL354828.1, GPR12, RPS3AP6, CX3CL1, PODNL1

Transcription factor: ZNF576 (zinc finger protein 576)
